Organism: Danio rerio
Source: Alliance of Genome Resources disease annotations
Evidence codes: IEA electronic annotation

Associated genes (4):
- zgc:56231 (zgc:56231): implicated via orthology, IEA based on SMY1 (Sce)
- kif5ab (kinesin family member 5A, b): implicated via orthology, IEA based on KIF5A (Hsa)
- kif5aa (kinesin family member 5A, a): implicated via orthology, IEA based on KIF5A (Hsa)
- kif20a (kinesin family member 20A): implicated via orthology, IEA based on SMY1 (Sce)

Disease: hereditary spastic paraplegia 10
A hereditary spastic paraplegia that has material basis in mutation in the KIF5A gene on chromosome 12q13.
Identifier: DOID:0110763
Synonyms: autosomal dominant spastic paraplegia 10; autosomal dominant spastic paraplegia type 10; spastic paraplegia 10 with or without peripheral neuropathy; SPG10
Parent terms: is a autosomal dominant disease; is a hereditary spastic paraplegia
